558447-26-0
Homo sapiens, DSigDB

Evidence: ChEMBL activity

Targets (1):
- CXCR4 (C-X-C motif chemokine receptor 4)
